Gene list: cellular response to metal ion (GO:0071248)
Species: Caenorhabditis elegans
Database: WormEnrichr library GO Biological Process 2018
Set type: genes annotated to a Gene Ontology biological process

Genes (9):
cdf-1, cdf-2, cpna-3, cpna-4, cpna-5, gem-4, hizr-1, nra-1, sur-7
